neuron projection guidance
Bos taurus, Gene Ontology annotations

The process in which the migration of a neuron projection is directed to a specific target site in response to a combination of attractive and repulsive cues.

Identifier: GO:0097485
Synonyms: neuron process guidance; neuron protrusion guidance; neuronal cell projection guidance
Parent terms: is a neuron projection development; part of neuron projection morphogenesis
Child terms with annotated genes: axon guidance (98); sympathetic neuron projection guidance (1)
Aspect: biological process
Evidence codes: IBA biological aspect of ancestor; IEA electronic annotation

Genes annotated directly (3):
- PLXNA1 (plexin A1): involved in, IBA
- ARHGAP35 (Rho GTPase activating protein 35): involved in, IEA
- EPHA4 (EPH receptor A4): involved in, IEA

Further genes annotated to more specific terms (96):
ADAM17, ALCAM, ARHGEF25, ARK2C, CDK5R1, CDK5R2, CHN1, CNTN1, CNTN4, CNTN5, CNTN6, CSF1R, CYFIP1, DAG1, DCC, DRAXIN, DSCAM, EDN1, EDNRA, EFNA1, EFNA3, EFNB2, EFNB3, EPHA10, EPHA3,
EPHA7, EPHA8, EPHB1, EPHB2, EPHB3, EPHB6, FLRT3, FNDC1, GAP43, GFRA3, IGSF9, L1CAM, LAMA1, LAMB1, LAMB2, LAMB3, LAMB4, LAMC1, LAMC3, LHX9, MEGF9, MYOT, NCAM1, NELL2, NEO1,
NEXN, NFIB, NPTN, NRP1, NRP2, NTN1, NTN5, PALLD, PLXNA3, PLXNA4, POU4F2, PPP1R8, PTK7, PTPRJ, PTPRM, PTPRO, RAC1, RIC1, ROBO1, ROBO2, ROBO3, RTN4RL1, SEMA3A, SEMA3B, SEMA3C,
SEMA3E, SEMA3G, SEMA4A, SEMA4B, SEMA4D, SEMA5A, SEMA5B, SEMA6A, SEMA6B, SEMA6C, SEMA6D, SLIT1, SLIT2, SMO, TENM1, TENM3, TUBB3, UNC5D, USP33, VANGL2, WNT5A
